GO term: histone H3K36 methyltransferase activity
Species: Candida albicans SC5314
Database: Gene Ontology annotations
Description: Catalysis of the reaction: S-adenosyl-L-methionine + histone H3 L-lysine (position 36) = S-adenosyl-L-homocysteine + histone H3 N6-methyl-L-lysine (position 36). This reaction is the addition of a methyl group to the lysine residue at position 36 of the histone H3 protein.
Identifier: GO:0046975
Synonyms: histone H3K36 methylase activity; histone lysine N-methyltransferase activity (H3-K36 specific); histone methylase activity (H3-K36 specific); histone methyltransferase activity (H3-K36 specific); histone-H3K36 methyltransferase activity
Parent terms: is a protein-lysine N-methyltransferase activity; is a histone H3 methyltransferase activity
Aspect: molecular function
Evidence codes: IBA biological aspect of ancestor

Genes annotated directly (3):
- CAALFM_C505150CA (protein-lysine N-methyltransferase): enables, IBA
- CTM1 (cytochrome c lysine N-methyltransferase): enables, IBA
- SET2 (histone methyltransferase): enables, IBA
